Synaptic_vesicle_trafficking
Mus musculus, PANTHER Pathway, Enrichment Map gene sets

Identifier: P05734
Note: members projected from human orthologs

Genes (19):
Syt2, Stxbp1, Syt3, Unc13d, Stx1a, Vamp1, Stx1b, Stx2, Syt5, Syt6, Rab3a, Syt1, Unc13b, Snap25, Syt12, Unc13c, Syt15, Syt11, Syt7
